GO term: inhibition of non-skeletal tissue mineralization
Species: Homo sapiens
Database: Gene Ontology annotations
Description: A homeostatic process involved in the maintenance of non-mineral tissue, by preventing mineralization of non-skeletal tissue.
Identifier: GO:0140928
Parent terms: is a tissue homeostasis
Aspect: biological process
Evidence codes: IEA electronic annotation

Genes annotated directly (3):
- ALPL (alkaline phosphatase, biomineralization associated): involved in, IEA
- ABCC6 (ATP binding cassette subfamily C member 6): involved in, IEA
- ANKH (ANKH inorganic pyrophosphate transport regulator): involved in, IEA
